pyridoxamine phosphate oxidase activity
Saccharomyces cerevisiae S288C, Gene Ontology annotations

Catalysis of the reaction: pyridoxamine 5'-phosphate + H2O + O2 = pyridoxal 5'-phosphate + NH4+ + H2O2. This activity can also oxidize pyridoxine 5'-phosphate to pyridoxal 5'-phosphate + H2O2.

Identifier: GO:0004733
Parent terms: is a oxidoreductase activity, acting on the CH-NH2 group of donors, oxygen as acceptor
Aspect: molecular function
Evidence codes: IBA biological aspect of ancestor; IDA direct assay; IEA electronic annotation; IMP mutant phenotype; RCA reviewed computational analysis

Genes annotated directly (2):
- YGR017W (uncharacterized protein): enables, IBA
- PDX3 (pyridoxamine-phosphate oxidase PDX3): enables, IDA PMID:26327315; IMP PMID:7896706; IEA; IBA; 2 more
